GO term: positive regulation of cardiac muscle cell differentiation
Species: Macaca mulatta
Database: Gene Ontology annotations
Description: Any process that activates or increases the frequency, rate or extent of cardiac muscle cell differentiation.
Identifier: GO:2000727
Synonyms: positive regulation of cardiomyocyte differentiation
Parent terms: is a positive regulation of striated muscle cell differentiation; is a positive regulation of cardiocyte differentiation; is a regulation of cardiac muscle cell differentiation
Regulates: positively regulates cardiac muscle cell differentiation
Child terms with annotated genes: positive regulation of cardiac muscle fiber development (1)
Aspect: biological process
Evidence codes: IEA electronic annotation

Genes annotated directly: involved in, IEA (5):
- ARRB2 (arrestin beta 2)
- GSK3B (glycogen synthase kinase 3 beta)
- MEF2C (myocyte enhancer factor 2C)
- MYOCD (myocardin)
- TGFB1 (transforming growth factor beta 1)

Further genes annotated to more specific terms (1):
- BMP4 (bone morphogenetic protein 4)
